Gene list: Glucose tolerance test
Species: Homo sapiens
Database: Enrichr library DisGeNET
Set type: genes associated with a disease
Resource: https://www.disgenet.org

Genes (11):
VPS13C, TCF7L2, SLC5A1, GCKR, HOXD1, GIPR, HKDC1, SPON1, GLP2R, ADCY5, PAPPA2
